phosphoribosylglycinamide formyltransferase activity
Macaca mulatta, Gene Ontology annotations

Catalysis of the reaction: 10-formyltetrahydrofolate + N1-(5-phospho-D-ribosyl)glycinamide = tetrahydrofolate + N2-formyl-N1-(5-phospho-D-ribosyl)glycinamide.

Identifier: GO:0004644
Parent terms: is a hydroxymethyl-, formyl- and related transferase activity
Aspect: molecular function
Evidence codes: IEA electronic annotation

Genes annotated directly (1):
- GART (phosphoribosylglycinamide formyltransferase, phosphoribosylglycinamide synthetase, phosphoribosylaminoimidazole synthetase): enables, IEA
